Gene set: TG(18:1(11Z)/18:3(6Z,9Z,12Z)/18:2(9Z,12Z))
Species: Homo sapiens
Database: Harmonizome dataset HMDB Metabolites of Enzymes
Link: http://www.hmdb.ca/metabolites/HMDB49414
Set type: metabolite
Association: protein-metabolite associations by manual literature curation
Measurement: association by literature curation

Genes (34):
MOGAT3, LIPG, CPT1A, MOGAT2, PNPLA4, APOA1, CETP, LIPC, DGAT1, CES1, LIPA, PNLIP, PNLIPRP1, PNLIPRP2, CEL, CD36, APOE, APOA5, DGAT2, APOB, PNPLA3, CPT2, LIPF, APOC3, MGLL,
MTTP, CPT1B, LPL, MOGAT1, P4HB, SLC27A1, PLB1, LIPE, APOA4
